# ORC2 (origin recognition complex subunit 2) (part 4 of 4)

Organism: Homo sapiens
Source: GTRD 20.06
Method: at least one ChIP-seq meta-cluster of the factor in the promoter, -1000 to +100 bp from the transcription start site

Bound genes, continued:
RFK, AL359258.2, MLST8, YTHDC1, AL139120.1, PLEKHG5, HPS5, SMARCA5, LINC00652, DRC7, IRF9, NEK7, PANK3, PURB, AC123595.2, RWDD2B, AXL, TRIM28, SKI, KIF22, WDHD1, SLC38A4-AS1, CCT8, ANXA11, ENSG00000261471,
VANGL1, TLN2, GMDS-DT, RRS1-DT, THBS2, AL022313.2, JMJD8, CD53, ARMC5, CTSH, PHB1, AP000547.3, MIR4727, NDUFB5, BABAM1, ERMP1, TRIM27, SNORD3J, USP30, ENSG00000245958, PAX8, HNRNPA3, PRSS35, ENSG00000216331, SCARNA2,
ZNF589, ADD1, DACT3-AS1, PHF13, NDE1, GABRE, RAB40B, ENSG00000255968, RNVU1-4, SGIP1, ENSG00000280129, ARMC7, PRDM2, KRI1, MORF4L2, CTU2, SACK1A, PLAG1, SNORD42B, MAP3K6, MED27, RTTN, LAMC1, H4C3, SIRPB3P,
TUBGCP3, NKX3-2, FBXL19-AS1, LINC03102, ENSG00000234142, ZMAT2, AXIN1, LINC02843, ORMDL3, MEN1, ETNK1, PFKFB4, RERE, CPEB4, ENSG00000239899, GNA15-DT, ERGIC3, SLMAP, ENSG00000269476, RORA-AS1, PPIE, BIRC5, ENSG00000269026, AL109811.4, SOX2-OT,
MAP4K1-AS1, NR3C1, TES, SNORA14B, PEX3, MTFR1L, CCDC9B, NCKAP1L, MPC1, ENSG00000255471, TMEM170A, ARSA, MTMR3, CENPM, KATNAL1, G3BP2, CHAMP1, SEM1, MPPE1, SKIL, DCTN2, ZNF768, LDLR, CUL5, GBA1,
TSSK6, SIAE, PMS2P4, ENSG00000229988, CFAP96, GRAMD1A, ENSG00000278144, DYNC1H1, SOCS4, UBE2I, PAM16, UBXN11, ANKRD17, ZNF292, SF3B6, CARD8-AS1, KCTD5, SLC12A6, LOC100130357, ASCC2, MIR6781, WNK4, ZNF350, TMEM52, PLIN3,
SLC18A2-AS1, IPO8, MAP1LC3B2, ITFG2-AS1, RWDD4, NFIC, ECSIT, DNAI1, AP004609.1, MPDU1, CUX1, ENSG00000278819, ENSG00000257355, ELOVL1, AC092944.1, PPT2, LAMTOR5-AS1, CNBP, ENSG00000272145, ZNF300, NIFK, RUVBL1, TEAD1, SAT1, LNC-LBCS,
CPED1, ENSG00000281126, ANKRD13A, LOC124900228, PCTP, ENSG00000249372, NUCB1, SPRYD4, EME1, EIF2B2, H2BC6, EXOSC3, PPP3R1, TAGLN2, RAB42, POLR2E, DNM1L, C10orf53, VPS45, RHOC, MAML2, SFSWAP, EEF1AKMT1, ENSG00000226419, NR2C1,
H3-3A, AP3S2, NDOR1, MON2, TRMT112, ZNF695, ATOX1, DAPK3, TAOK1, ENSG00000105793, SMARCAD1, SEC63, LINC01011, TBC1D10B, KIFC3, LOC105379327, HPN, ENSG00000258999, ZSCAN16-AS1, CTTN, LRATD1, ZNF211, TMEM101, OTULIN, AC007637.1,
MAP2K1, RNU6-951P, MBTPS2, GPR183, ABCA15P, SGSM3, F12, ELP5, ENSG00000272853, SIN3B, ERCC4, ZSCAN23, SH3YL1, BACC1, CINP, MIR3646, PPP1R3D, SEC14L2, BTNL12P, LEKR1, STC2, SPTB, NEDD4L, SPIN4, RPF2,
HEPH, WDR11-DT, RNVU1-34, SUMO1, VPS13C, MZT2B, HK1, CBLB, MED12, PDPK1, ENSG00000234494, DCAF8, DDX18, KDM7A, MTFR2, AC125603.3, LOC100419318, AL031775.1, FBXO6, ACTR5, RMI2, NSUN5, STARD3NL, UNC13D, SLF1,
NOP58, YOD1, BCAR3, VTA1, DLG1, ENSG00000236527, FAM178B, ENSG00000203709, PRCP, PTGR2, COX7A2, TMEM14B-DT, TATDN1, SLC7A7, AL139099.4, SIPA1, TSPAN14, SLCO2B1, MLF1-DT, ATG13, TBL3, BECN1, MIR7-3HG, SHLD1, ENSG00000202360,
RAB3IL1, RBMX, GINS1, TLK2, HCG20, LOC100287148, ENSG00000259867, EMC6, MAP3K2, ENSG00000166848, PRELID3BP5, MATCAP2, ASPH, IRF2BP2, FDXR, CDAN1, AOPEP, ZNF341-AS1, KIAA1958, ENSG00000230427, L3MBTL2, TMBIM1, GYPE, BTK, CPT1C,
ENSG00000270711, NEURL2, DBI, HS2ST1, GARIN5A, MTCH2P3, LOC124901355, ZNF611, SHF, MRTFB, RNMT, MRPL27, MEGF9, PEPD, RAB1A, EXOC3, SNORA26, AP4B1, EBLN3P, ENSG00000279491, DTD2, AC026202.2, CEP85L, PDPR, EEF2K,
GCFC2, CASC11, AC051619.8, MED4, ENSG00000224620, ENSG00000260018, ENSG00000268889, WDFY2, MARS1, NAA50P2, DMAP1, IRGQ, RN7SKP241, ENSG00000205464, EXOC3L4, TRPC4AP, KPNA3, TOMM6, EDEM2, CEP128, ZNF273, SH2B3, INTS7, PIGV, CCND3,
PLSCR2, WDR19, ALDOC, CCAR2, SCAMP3, RNU6-1055P, ENO1-AS1, VASP, ENSG00000249069, DOCK6, PRPF19, AC008875.1, HSPBAP1, AC051619.4, C10orf88B, CCT6P1, TOR1AIP2, LCMT2, KDM1A, APOL4, ZNF337, FSTL3, WDR76, ENSG00000273571, HDAC6,
RBM15, ENSG00000267179, ATP5IF1, STIL, SPTLC1, TRA2A, MIS18BP1, PLPBP, RELT, PSMD4, ID1, RPS4XP16, AP001437.1, ENSG00000237753, FERMT3, ZNHIT1, METTL2A, LYRM9, PMVK, NXT2, ENSG00000255507, ZNF280A, OCA2, SLC35B4, ADPRH,
MTNAP1, NSMAF, AC134043.2, PAFAH2, Metazoa_SRP, FAM86C1P, CHMP4B, PMPCB, RFFL, SAMD11, PRKN, ACOX1, ATG12, PIGQ, ENSG00000269032, RPS3A, SIX4, NOL6, RPP38, AC004584.3, TRPM7, SCARNA17, IFITM1, PACC1, LNP1,
PARP1, EIPR1, PITPNB, DHX37, RTL10, PRKD3-DT, DNAH8, ENSG00000245910, WDR7, POLR1A, STARD4, CC2D1B, ABHD11, ZNF19, NOP35P1, CD226, POLR3G, LOC388282, IDH3B, FKBP7, DLX1, BRICD5, LMBRD2, MRPL57, FAM120B,
STAM, ENSG00000244619, CCDC107, LTO1, MIR760, OLA1, AL160006.1, ENSG00000261092, ORC6, ZNF225-AS1, SPEN, STING1, DCP1B, TOP1MT, FAM184A, IFT172, PIAS3, CWF19L2, TMEM126A, RNU1-16P, Z82244.2, BMS1, MZT1, KLF11, ENSG00000254680,
BAIAP3, MIR4754, ADRA1D, STAG3, BTD, HYKK, GPHRB, RPL35P5, DDX27, CCNA2, ENSG00000205794, FTO, IFT122, ZNF713, ENSG00000230021, PPP6R3, ENSG00000228265, GALK2, ZNF570, SMG1P3, ENSG00000249773, AC025287.2, RASSF1, AQR, NSUN4,
ALKBH1, ENSG00000258620, RSF1, EFNA3, CCDC30, PHF19, ENSG00000270344, DELE1, GABARAPL1, PIR, MRPL40, YBX1, SLC2A4RG, DDX46, ENSG00000279114, FRS3, ENSG00000281656, TBX6, LILRA2, GDA, AL161785.3, LEF1, SUDS3, NHERF1, LINC02458,
SERTAD3-AS1, ADGRL1, PIGZ, NDUFS1, ABCD4, DHX40, LOC101929609, LARS2, ANKRD42-DT, NRROS, CLPX, MFN2, AC093424.1, ADAM10, DDX19B, HAUS5, CLN6, LINC00656, ENOSF1, AL157888.1, HROB, ENSG00000279673, AP2S1, CLTA, IFT20,
PACRG, NCOA2, RSL1D1, ENAM, SAC3D1, DCTN6-DT, TRMT1L, ENSG00000269968, MSANTD4, CEACAM18, AC026471.1, ANKRD37, CIPC, SERPINH1, AC016831.1, PTDSS2, COMMD2, ETFA, PPP1R8, SEPTIN7-DT, EP400P1, ST8SIA1, TIPARP, SRSF11, BCL6,
PIGO-AS1, WBP1, RAD51AP2, BLOC1S5-TXNDC5, DAAM1, NFE2L1-DT, ASXL2, ENSG00000271784, TMED7-TICAM2, CWF19L1, MIR626, ZFR, TRG-AS1, TMEM62, ENSG00000259349, ZNF394, GLCCI1, DNAJC25, MAP3K10, GAS5, PFDN2, AL136309.4, CAPN7, ATG2A, ZNF232,
KIF11, EIF3B, IL21R, TIAL1, ACOX3, SP1, PIGP, ZNF195, ENSG00000204060, INO80B, FLT3LG, RSRP1, TRAK2, ENSG00000260007, TAT-AS1, TPH2, PTPDC1, FAM114A1, PIWIL4, FNIP2, ENSG00000279539, PDCD11, PIAS1, HSPA1A, F11-AS1,
ENSG00000268784, SEPHS1P6, DHPS, MEGF8, ATP6V0D1, SEC62, DNTTIP2, SUB1, CSF1, ZNF767P, PHIP, ENSG00000260493, ENSG00000262001, CACFD1, MIR210HG, PARD6A, ENSG00000254860, DHX30, FUS, ZBTB41, STXBP5, BSDC1, EBAG9, AMN1, KRTAP2-4,
POP1, PRSS16, LINC00607, HSPA6, ENSG00000182057, RPS29, H4C4, ATP5PO, SNHG29, HOMER2, ZMIZ2, STX1A, MAN2A2, ENSG00000251396, TOR4A, BLOC1S2, ENSG00000215154, FAM13A, E2F5, AL139412.1, U2SURP, LOC124904695, ENSG00000258665, SH3BGRL, CDON,
SRGAP3, ZNF300P1, NDUFA6, IL12A-AS1, SMARCC1, CCDC77, LINC00240, LINC00680, TBC1D4, HPF1, AC112721.2, MKKS, EXOSC9, KLHDC10, OGA, AC008763.1, SUN2, ALKBH3-AS1, SND1, CCDC167, GTF2B, IL18BP, BCRP2, SBDS, ENSG00000261553,
FOXJ2, DNAAF3, MAP2K2, GNPTAB, IFT140, LINC02583, KCNAB2, HS1BP3, MRFAP1L1, TJP1, RN7SKP4, SHROOM1, LINC02777, IRF7, COLGALT1, SESN2, STX5-DT, MEX3A, VLDLR-AS1, ENSG00000226435, TUFT1, FANCM, TRAPPC3, PIK3R2, PLAAT5,
ENSG00000272562, FITM2, SRRT, RALB, PPCDC, ATP7A, UTP23, USP53, PPCS, RANBP10, PIGB, WDR70, NEBL, RNU4-2, EIF4H, HTT, PCSK9, PKD1, RGS2, AL683813.1, TCF4, ZNF561-AS1, QTRT1, EFHD2, GSE1,
BLOC1S5, STK4, CORO7-PAM16, GAB3, LOC124907725, AL606468.1, MIR3185, PIGO, HFM1, OSBPL7, SLC35E3, FNDC3A, TTC21A, NDRG2, ADCY7, PHLPP1, EDC4, MIR3189, LIX1L, CYP51A1, ENSG00000279040, CHCHD7, SLC39A7, BIN3, LCA5L,
CD99, ENSG00000274430, TAF12, PSPC1, WDR74, ENSG00000180385, LRRC61, EIF1AX, IFI16, TET1, ACAD9, CNOT10, MBD6, SERPINE1, CRTC1, SYCP2, TM4SF19-AS1, SRRM1, WBP2, TAF1, CALCOCO2, CIAPIN1, ATF7-NPFF, CLN3, ZFP1,
AC104123.1, TRMT10C, CCZ1P1, ITGB1-DT, PRAME-AS, CLSPN, CENPF, AC087289.2, ENSG00000240435, TSGA10, ZNF808, CARHSP1-DT, ATG3, SCN1A, SET, RPL15, PDSS2, SEC14L4, ABCE1, AC025262.1, AC136475.5, EPB41L1, ZNF641, CD274, EML4,
EPB41, ZNF585A, UQCRC2, ENSG00000230647, ULK4, SNRPB2, IMMP1L, AC013403.2, NOTCH1, ICE1, ABHD1, IFT46, CENPX, KIF21B, RAET1K, GLMP, SPATA7, MAGT1, SIRT4, ENSG00000240875, LINC03023, SNAI3-AS1, HBG2, ADA, SLC4A2,
CCDC86, ENSG00000267168, UBP1, EIF4E2, EIF3E, TMEM39B, FGF5, GRB2, RNU6-1219P, PPM1E, DYNC2H1, PYROXD1, KRABD5, PHC2, ENSG00000120709, ANKS1A, ZNF699, FOS, RPL37, RCOR3, SERINC1, CPEB1, ANKRD17-DT, PRP4K, ZNF341,
KIAA0753, ATP23, HARBI1, RBM47, MAK, ENSG00000272896, CRPPA-AS1, ENSG00000273257, DMTF1, BCL3, TIMM17A, ZNF416, AREL1, LRCH3, SAMTOR, GSTCD, HMGB2, SNAP47, INPP5K, ANKRD11, RPL13A, RIBC1, MPHOSPH6, H2AC21, LEF1-AS1,
FANCA, CERT1, VPS4B, STOML2, OCEL1, PKIB, AL157938.2, GLRX, ENSG00000249406, NFATC2, AC004471.1, COPS7A, SYCP2L, USP14, THAP11, PML, CAPRIN2, ZNF780A, LY6G5C, AGGF1, TRAM2-AS1, TLE4, GMPR, CKLF-CMTM1, EYA3,
FAM220A, ARMCX5-GPRASP2, ZNF514, PHAX, TNFSF9, FBXO31, ENSG00000261067, TUBB3, ZNF526, ENSG00000269749, ZNF367, MAST3, GORASP1, CCDC32, MRPL54, ENSG00000257808, MAK16, ENSG00000280035, MOV10L1, SLC35F5, TTC19, TAF1C, ING1, WRAP53, PDP1,
TNFAIP1, CBFA2T2, DGKH, ABHD18, LINC01679, PPIL1, GLB1L, LPCAT3, ENSG00000152926, CYB5D1, ENSG00000224032, MIF4GD, ENSG00000258568, TRIM24, TRIR, TOP3A, CASKIN2, ENSG00000259088, LOC124903031, PPP1R42, SAXO1, FOXL2NB, MSRB1, DNAJC2, TMEM102,
CASP7, PKNOX1, MCM9, RTN4, NEAT1, STRN3, ENSG00000231770, RN7SKP91, ENSG00000259080, FOXP1, ARHGEF2, CDCA5, RO60, ENSG00000261761, GGCT, MLH1, PPP2R5C, MESP2, PPAN, ENSG00000196741, ZER1, ENSG00000283179, COL9A2, RNF217, ENSG00000262481,
FIRRE, RPL10P15, AL133520.1, FAM228B, RIGI, RGS9, MRPS18A, HSDL2, AL512380.1, TCP11L2, CCSAP, COX7C, TSPOAP1, TMEM191A, ANKRD31, NCEH1, MCCC1, SPIN2B, CDK1, PTRH2, AC069148.1, ANO10, TBCK, SP2, TDRKH,
MCCC2, ENSG00000124593, FAM174C, MRPL28, SIDT2, PRORP, SHISA5, AC021242.3, ZYX, ALKBH8, GATA1, KNL1, ARL3, RTL8C, AP000474.1, PRKAR2B, ENSG00000277108, TADA1, DEPTOR, QSOX1, FSD1L, LCP2, ENSG00000224467, ZFYVE16, FRAT2,
MLF2, TSLIG3C, FAM239A, MIR181A2HG, THOP1, WASF1, ZNF543, RTF1, OSGEPL1, LINC01671, RPL41, STRN4, FAM222A, SNHG12, LMBR1L, KANSL3, LRRIQ3, DNAJB14, ODAD1, TNFAIP3, HINT3, SHOC2, CAPS2, DRG2, ALKBH7,
CECR2, MICAL2, B2M, WDR1, NUP50, HOXC10, HBZ, LINC02324, SAV1, RPS20, AC090607.5, IFI6, ANK2, CAPZA1, ASF1A, ENSG00000236200, RASSF1-AS1, LINC03146, ENSG00000273345, CWC15, ZSCAN31, CFAP263, CYP3A5, DNAJC16, LINC02757,
ENSG00000262651, STX5, GNAI2, SCIN, NUP54, CEP162, ENSG00000253695, PINX1, ENSG00000228839, BAX, ENSG00000258633, AC131934.1, SNX18, SLU7, RNASEH1, TCF7, TAOK3, USP42, ERCC6L2, DDX23, WDR83OS, RPL5P24, HEATR1, TRIM65, CD72,
ENSG00000224897, UBE2H, RNF183, RFWD3, SEPTIN5, DDX10, TUBA1B, LINC01962, THRA, CLBA1, JPT1, KLHL11, RNF38, AIDA, VILL, ACOT9, PAK2, MMADHC, LINC01929, AC243965.2, STIM1, PADI4, ERI2, ENSG00000248101, ZNF324B,
CLTC, ENSG00000169084, VARS1, ABRAXAS1, MIR4795, AC002310.4, PBX1-AS1, KIF15, AL592295.4, ENSG00000178636, SPMIP8, PIK3CA, SAP30BP, ENSG00000267477, SGK3, RAP2B, AL031848.2, AC124067.1, CTBS, RNF123, GYS1, AGL, OAZ1, SLIRP, PSTPIP2,
ITSN1, ABCF3, RNU2-37P, PRKAR1A, RECQL, FUCA1, NCOA5, U2AF1L4, DCAF17, SH3TC1, LLPH-DT, PDAP1, DOT1L, AC011939.2, KIF16B, MARCHF3, NDUFA6-DT, UBXN10, ZEB2, GABARAP, IKBKG, RBAK, AL672277.1, AC083843.2, MTHFSD,
SNHG26, CCT7, PSTK, AL356441.1, EXOG, LIN37, SYAP1, AF235103.1, RPL38, ENSG00000266202, ZBTB18, ACTR2, MST1R, ENSG00000225808, ENSG00000260352, CALM1, CTTNBP2, SQSTM1, PFDN1, GGPS1, MIR3193, ATP7B, RNASEK-C17orf49, ENY2, MAT2B,
ENSG00000272967, ISCA1, CNN2, POFUT3, ZNF511-PRAP1, PCDH9, SCPEP1, GTF2I, ITIH4, ARAP1, ENSG00000275646, ITPR1, KANSL2, SGPL1, NDUFAF1, CCNI, ZNF584, RRAS, REST, NPAS4, ENSG00000228327, ENSG00000214369, ISCU, SCRN3, TAOK2,
RNF44, ENSG00000181135, SPIRE2, SMC5, ENSG00000115239, IFT52, VPS33A, ENSG00000259013, HIBCH, BAG1, TASOR2, LBHD1, SPG11, CASP3, MTCYBP18, HOXC5, SGO2, LOC124900275, MBD5, SBF2, ARV1, NT5C, AL031665.2, FNBP1L, ATN1,
ZNF599, TP53INP2, LINC02593, ENSA, PROCA1, ATP6AP1, DKKL1, AK9, ALG14, ENSG00000273269, VAMP4, SPRED3, ENSG00000259943, ZFAND6, ENSG00000229016, CYREN, STK10, XPR1, SDSL, EFCAB7, ZCCHC9, GALNT2, TMEM263-DT, AC243585.2, TICRR,
PRKACA, LYNX1, PDIA6, ZSCAN10, CXXC4-AS1, LINC02772, IMPDH1, RAC1, ATP10D, CCDC137P1, FABP5P5, RNASE1, DHCR7-DT, MKRN2, LINC03140, KARS1, SLC25A23, ENSG00000218772, ICAM4, TDRD3, RESF1, POLR1E, CAPG, TP53RK, ART5,
AHCY, ATAD2B, HES1, ENSG00000259925, ABCC10, ENSG00000179101, UBFD1, LY6G6F, IFIH1, SNX8, SLC27A2, ATP5PD, CLASRP, TSPYL4, UTP3, SMIM2-AS1, APPL2, CFAP69, LNCATV, BLTP2, AC009309.1, FCHSD2, RPRD1A, ELK1, RAD50,
MRM3, DYRK1A, ZFAT, TWF1, CEP250, SMURF1, NCK1-DT, RPL18A, PCBD1, MYL5, ENSG00000249307, NFATC3, SMAP1, BEND3, NFIA-AS1, ENSG00000228432, MRPL44, RBM22, COCH, KBTBD8, METTL25, DIAPH3, BLOC1S3, OTUD5, DDX49,
CDCA3, ARRDC3-AS1, ENSG00000215447, AC127002.2, AVL9, ZNF616, CHKB-CPT1B, PRDM4, ZFYVE19, ENSG00000237317, TRMT13, CHD9, MIR5684, YIF1A, MCRS1, SAE1, AL109945.1, FANCB, ARL13B, CAV2-DT, RIC8B, TMED7, ZC3H7A, ATF1, SMAD3,
FBXW2, MUC3A, ENSG00000252839, NUP133, DPH7, DOCK2, INTS6-AS1, ECE1, GEMIN4, RPGRIP1L, DBNL, NUP210, STAG2, RN7SK, ENSG00000224311, LOC105379109, ENSG00000260274, MAGOHB, WNT2B, LINC02432, C1orf53, MED15, PARL, SNAPC4, CNOT3,
ARPP19, FAHD2A, ZNF10, LINC01089, NOP2, HOMEZ, NCAPH, WDR89, NECAB3, ENSG00000229497, SAAL1, PPOX, ZNF322, LAP3, PI4K2A, AC104506.1, BPNT1, PTGES3L-AARSD1, SANBR, DIS3L2, TAF6, SIPA1L1, CSK, ENSG00000283485, HDAC3,
CUL9, CIRBP, CHPF, TLR1, BIRC2, IL4I1, HAUS5-DT, ENSG00000276302, ARFIP2, SLTM, BTN2A3P, FAM120AOS, TIMM8A, ABCC5-AS1, LTBP3, FLNC-AS1, FER1L4, LIAT1, MIR193B, TRIM14, ZNF17, ENSG00000237193, HIGD2B, CHMP4A, NCK2,
CEP57L1, ENSG00000230899, RFX1, ZNF552, SPHK2, HTR5A, RALY, MAFF, RPL3, WDR4, SERAC1, CHST2, FAM20B, RC3H1, STX6, AC007029.1, CCNJ, DLGAP4, ZMPSTE24, MAGIX, CDCA7, TMEM14B, AGPAT1, ENSG00000271414, IER2,
AC026458.2, NRXN1, ST3GAL5, TRIB3, ZNF22-AS1, HOXC13, SUV39H1, SAP30-DT, ENSG00000277527, CLUL1, ENSG00000237663, IGLV3-32, GPBP1L1, ZNF33A, SAMSN1, TCP10L, MRPS9, ESRRA, DHX8, TSC1, ZNF609, TRANK1, ZSCAN12, INO80B-WBP1, LPIN3,
HCFC1R1, NDUFV3, RAP2C, ZCWPW1, CDK11A, PEX2, RAD9B, NEK6, LTBP1, TAF8, PPP1R2, PREX1, CDKN2C, SPTBN5, PRDX1, TPRKB, CMTR2, RAP1B, SIRT2, CFL1P8, AC114956.1, ANKRD52, ENSG00000257155, GPATCH4, POLR1F,
DOP1B, ENSG00000235035, ENSG00000276680, CAMSAP2, AL033504.1, ENSG00000280530, CDC26, NLE1, RSAD1, PSRC1, ZBTB17, UNKL, ENSG00000245694, NAA25, AC132872.1, SRD5A1, ZNF774, ENSG00000237978, ZNF619, MYO19, PPRC1, TMEM186, ZNF593, AP003419.2, RETSAT,
HECTD1, IL9R, SYCE3, IQCN, ENSG00000251161, DYRK3, AC092067.1, ZFYVE9, DIAPH1, SRI, UBE3C, DNAAF1, ENSG00000205534, PPIH, ENSG00000249249, ASL, STRADA, OSBPL11, PCGF3, AC093766.1, ATP2B1, MLEC, TOP3B, LAPTM4A, EEF2KMT,
MLXIP, PRX, TTLL13, TMED5, HJURP, SPECC1, ENSG00000224144, SPATA2, HSBP1, CCDC112, ZNF558, ING4, PEX19, AL136301.1, H6PD, AP002478.2, MPRIP, RBM27-POU4F3, UNC45A, ENC1, CCHCR1, DMAC2L, LOC124904701, VCF1, TRIM36,
MS4A4E, TMEM123-DT, EIF2B4, IDE, DLAT, PRMT2, DIABLO, PRKAB1, TBC1D24, SBNO1, AC144836.1, B4GAT1, ZKSCAN5, MAGEA8, PTPN2, MMP19, ZNF257, ENSG00000267986, SNX12, TCIRG1, PLD6, ERICH6, SMYD2, GRK6, PALB2,
SCAI, ENSG00000246250, RCC1, C1orf105, ELOF1, PFDN6, ENSG00000256591, RN7SL75P, FBL, FAM216A, HSPA1B, ST7-AS1, ENSG00000234350, SEC61A1, GCC1, PCNX4, MRPL39, ZMIZ1, LOC102723324, ELAC2, SEC22C, USP20, ENSG00000064489, SLC38A2-AS1, TMEM203,
POT1, MECR, VAPB, LINC01010, ALG8, UBE2Q2P9, AC022146.2, SLC25A38, USP21, MIR4729, CUL3, TIMM10B, JMY, SAR1B, CARS1, ATP1A1-AS1, MFAP4, DMBX1, THYN1, AC015813.1, DCTN5, TUFM, AF241728.1, SNRPC, OTUD1,
RAB4A, TMEM231, PDRG1, STKLD1, ENTPD1-AS1, SRRM2, SNAPC2, IP6K1, DPH1, CENPQ, DCBLD1, SRP54, EPCIP-AS1, PIP5K1B, ENSG00000279281, TGDS, ENSG00000251445, DTYMK, OCRL, AC073314.1, C5orf63, YBEY, ZSCAN25, TRBV8-1, AKAP10,
DCUN1D3, TLE3, BLTP1, TAF1D, ENSG00000279988, NEIL3, TRPA1, PRKCSH, VARS2, KIF9, RSBN1L, PRR13, C2CD2L, TBC1D8, LOC100996437, ZMAT1, RALGAPB, PTPN9, NDUFA9, KLHL24, DENR, AL359878.1, JADE1, AC091045.1, SLEAR,
AIRIM, CCDC71L, BTBD10, DDX19A, C4orf33, COA1, ZEB1, PTPN6, MDP1, KIF20B, CNPY2, TARBP2, SLC35C1, ENSG00000217801, GUSBP11, VDAC1P13, ENSG00000258881, ZNF562, INTS6L-AS1, ENSG00000231856, IDUA, LOC100420981, CDC37L1, PAK4, NUCKS1,
LY9, DIS3L, VCPKMT, MIR205HG, TMEM167B, SP8, EIF2D, SPART, ENSG00000282682, RBAKDN, ZNF28, ENSG00000238290, TGFBR3, RIMOC1, BLCAP, TMEM198B, BCL2L2, PDE3B, ENSG00000274605, CYB5R4, ASIC1, SREBF2, BMI1, NARS2, COX4I1,
PSMC3, THAP12, DNAJB11, SEC22A, REEP2, ATXN7, MRPL19, CRTC3, ENSG00000271443, BUB1, ENSG00000231920, RABL3, ENSG00000277511, AKR1A1, ITPRID2, MMADHC-DT, GSTA4, PRAME, SCARB1, CHPT1, ENSG00000267174, PGGT1B, FNIP1, ACAP2, AC079447.1,
TRIM62, ZNF551, EHMT2, RSPH14, LOC100420066, ENSG00000234233, LRRC56, ENSG00000215237, MIR7-3, WDR55, ENSG00000274259, MIR1207, AC024267.6, TECPR1, SLC44A1, LOC101929566, CKLF, MRPL30, CD40, PABPC1, DHTKD1, FANCL, CDKN1C, AC093591.2, ZCCHC24,
ODAD4, ATP6V1A, LL0XNC01-250H12.3, ENSG00000259712, SIVA1, LOC101927572, METTL2B, MRPS7, MIR4470, AP000692.2, PIGL, BET1, ENSG00000280734, PPAN-P2RY11, ENSG00000272752, TMEM97, PNO1, HSPB6, PJA2, AC110769.2, FASTK, ABITRAM, SCN7A, ECT2, COPS8,
PNPLA6, NYAP1, SLC25A20, NDUFAF8, ENSG00000268870, AC087362.1, UFSP2, DYSF, AC022182.1, CLK1, VAMP8, SNHG20, USP31, ZNF608, TMEM63B, STK4-DT, NRSN2, RIC8A, EPC1, CDV3, AC090844.2, TM4SF19, RUMY1, C12orf57, CRLS1,
NTHL1, FKBP5, MGAT5, C11orf65, ENSG00000225407, TRIM44, PSMB1, ENSG00000261575, MRPS6, LINC03011, LOC100129344, POLA1, MIR4521, MYPOP, PXMP4, LONP2, WTAP, RNY4, UPF3B, ENSG00000213711, ZC3H3, INO80, C2orf15, MADD, DNAJC21,
USP33, ENSG00000181222, RSPH4A, CHPF2, ANP32E, LTAP1, PRPF38A, AC098934.4, SPI1, BRPF1, ZNF284, RAD51C, MAPK9, ANAPC11, CUTA, GSTM4, RAB23, HBE1, RNF168, RMC1, PSMA4, ENSG00000223797, KDF1, ENSG00000249650, YY1,
SRBD1, STAG1-DT, TMEM230, TFDP2, DNAJC27, GNB1L, ENSG00000182912, TCF3, RNU7-27P, AC022784.3, CGGBP1, ITGB8, DACT3, SNX27, GIT2, RC3H1-DT, MAP3K4-AS1, ENO1, RALGDS, IKZF3, DGKA, TRMT11, ZSCAN9, ZNF57, SLC60A2-DT,
ENSG00000255427, COX5A, SFT2D3, RFX2, CDADC1, AC074286.1, PYGB, OAT, BBS7, ENSG00000271949, BPNT2, TOMM34, MIR3163, AKR1B1, AKAP8, TRAPPC2L, ABCA3, ERMARD, SLC33A1, WDR77, OGG1, PIGS, PAIP2B, PGC, NCAPH2,
TSPAN31, KCNE3, ARMC8, ETAA1, ZBTB10, ENSG00000272162, BCKDHB, ADAMTSL5, EXD2, ZNF764, ACOT7, GNE, TCF19, AC087190.2, BBIP1, PRDM1, FUCA2, PFKM, GOT1, KBTBD4, ZNF252P, ST7-OT4, SNRNP40, ATP6V0E1, PBK,
CAST, PCCA, ZWILCH, CCDC82, RTL8A, LOH12CR2, PEX14, TNFRSF10C, TEFM, PEF1, LRP4-AS1, LOC105375523, NPEPPSP1, FRG1, TIMM9, VCP, MTND6P4, ZNF672, PDCL, ARAP3, UBAC2, PHF1, TMEM30A-DT, ARID5B, GPNMB,
RBBP6, RAB5B, GET4, ENSG00000130703, NEK1, AC010997.5, MALSU1, FAM149B1, RWDD1, STXBP2, SPTBN4, ATP6V1G1, DNAJB6, SHLD2, METTL5, ACTB, PRMT7, EMC7, TCEANC2, NDUFA3, FKTN, MARCHF8, Vault-3, PDCD6, SMAD7,
PIK3CA-DT, CLIC1, SPC24, TET2, BOD1, ACER3, ETV3, GHDC, ENSG00000269145, DEPDC4, RACGAP1, DNAJC8, MTURN, GATB, YIPF6, GABPB2, FAM193B, ENSG00000254699, KLKP1, ENSG00000282995, RPRD1B, PSMC2, EIF4E, PRO1804, CHCHD3,
KIF3A, SAXO6, ZBED6, HPS3, RBP5, DDX41, TEX9, C9orf72, PSMB6, ENSG00000213160, ZBTB48, LRRC7, SNX24, MYO18A, UBXN6, FAM131C, RPS6, SLC26A11, ENSG00000261431, IRF1, SART3, PPP2R2B-IT1, ERO1A, ZNF830, PNKD,
ENSG00000268858, IL6, SDE2, LOC124906348, ENSG00000230104, MYO18B, CRY2, TRGV7, PRICKLE1, ACTR1A, FIZ1, GTF2H4, HDGFL2, ENSG00000223473, DLEU2, ARHGAP11B-DT, HMGN5, MYL4, ENSG00000267002, LGR6, AC034102.6, TPM4, UBIAD1, PROCR, AP3S1,
PFAS, CASP6, ZNF25-DT, ENSG00000231170, RSL24D1, GLYR1, ENSG00000261595, NIBAN1, ATF3, SNHG3, ENSG00000186152, ZNF281, NIF3L1, RNU6-1216P, EMC4, SETD4, CNOT12, RNF2, NDC80, KLHL32, METTL14, MTX2, NUS1, AC104532.2, IFTAP,
SLC43A1, SETDB1, MYO6, TSKU-AS1, STMN3, ACTN3, SLC61A1, PARG, SDR39U1, TTLL4, CLEC4OP, ENSG00000266969, TMEM60, ENSG00000272556, DOK3, HOXB9, PIK3AP1, CRTAP, SLC9A1, ZNF142, SMPD4P1, CPAMD8, FAABTP, AC092468.1, ASNSD1,
SDHC, ZBTB21, ENSG00000258704, RPGR, EIF1, LINC00528, PRR5, LINC01012, TRIM29, SERINC5, COX11, TAF6L, LAMP1, SLC25A4, ZNF436, AP5Z1, CBR3-AS1, USP54, DHX9, NECAP1, NUP93, SNORA50C, IL10, TBPL1, ATP1A1,
ERCC5, ARIH1, DUSP19, RPL7AP83, BOD1L1, DGKD, Z95114.4, MYDGF, TINF2, TRGV5, CDK10, AC079801.1, MARCHF2, SMARCD2, LSM5, ENSG00000267322, IL20RB, GTF3C2-AS2, LCOR, TMEM242, HNRNPL, AC004233.1, HECTD4, MBD1, ENSG00000268364,
SLC38A9, CCZ1B, PRIM2, RNU7-55P, STK16, COG2, RNY1, SDAD1, GOLPH3, SLC38A7, MCU, ARHGAP19-SLIT1, PGBD4, SCYL2, LINC02476, IGLV1-36, AC011466.1, TYW3, ISY1, RPL7L1, FNBP4, FHL2, CALHM5, LOC105375743, IFITM2,
CYB5R5, SLC29A3, ENSG00000224669, FLJ30679, UBASH3A, VIP, HSPG2, RANBP3-DT, RIOK3, TFE3, SERPINB9, FBXO34, POLRMT, ENSG00000141979, EXOC4, ENSG00000258465, PPHLN1, RPAP1, HSD17B8, HAUS8, ENSG00000258595, PTPRS, RND2, CNPY4, ZNF771,
MRPS15, GTF3C3, C2CD5, ZNF844, MARK4, IPMK, CBL, MCAT, AGPAT5, NUP35, CEBPB-AS1, GPCPD1, WDR5B-DT, TMEM232, GATA6, PPP1R10, ENSG00000256566, MTERF4, MS4A13, MRPL53, CPPED1, RN7SL346P, DBP, VTRNA1-2, PNP,
CENPH, ZNF821, AL022157.1, ENSG00000269533, TRIP4, INO80D, SMG5, H1-2, ALG5, OSTC, LAMTOR5, TMEM222, POLD1, POLR2K, MFSD12, SIRAL2, MEF2A, TRIM25, PCYT1A, ANAPC13, C1RL-AS1, ENSG00000253618, HTR3A, PRPF8, N4BP1,
LRRC40, TRIM39, LINC01124, LOC124904642, PDHX, ZNF557, SAMHD1, CANT1, ENSG00000237021, PTMA, FZD1, MSH3, PLEKHH3, MAP3K3, RRS1, PARK7, B4GAT1-DT, SLC35A4, NUCB2, ZNF502, UBQLN1-AS1, ATPSCKMT, ENSG00000250938, C9, ATP5F1A,
PPP1R12B, PHKA2, ZFYVE28, PAPSS1, SMPD1, POGLUT2, GNA12, ATP5F1D, CDC6, FANCD2, NSUN6, RBM26, CEP135, CCDC70, CD19, POLR3H, VPS37D, ANG, ITK, AC084082.1, IDH3G, IKBIP, CDH15, NOXO1, CNST,
AC244035.2, ENSG00000272195, CSTF3, NCBP2AS2, ENSG00000237276, H2BC8, EOGT, PTGDS, VPS39, NEU1, CCDC59, EPIC1, EIF3M, ENSG00000268400, RHBDF1, AK2, MYBBP1A, CEP43, HUS1, RARS2, ENSG00000256377, AP005137.2
